Factor: TFAP4 (transcription factor AP-4)
Species: Homo sapiens
Database: ChIP-Atlas target genes
Method: ChIP-seq peaks within 1 kb of the transcription start site, averaged over public experiments; at most 1,000 genes are listed

Genes ranked by mean peak score (1000):
TRIP4, OGDH, SIX5, HIF1A, MRPL34, COPS7A, SLX1B, SLX1A, BOLA2B, BOLA2, SLC25A19, BOLA2-SMG1P6, SCAMP4, ADAT3, HMGCL, PSMD4, STAT2, ZSWIM8, FANCD2, CHMP4B, WDR81, B3GAT3, UBFD1, EARS2, ESRRA,
RNF121, LOC100133315, FKBP1A, DNAJB2, UCKL1, PPIL4, CALCOCO1, SSR4, IDH3G, ZNF778, CIAO3, SECISBP2L, ADO, ZPR1, RFESD, NAGK, OGG1, IFRD2, YARS1, S100PBP, SUPT5H, TOMM5, TAF13, SLC35E2A, SIRT4,
CIC, VPS18, ORMDL3, MAFA, SRSF4, STAT3, AMDHD2, TP53INP2, DNAJC28, DYNC2I1, RPL24, AP2S1, CLEC16A, MCRIP1, C10orf88, MRPL24, UFSP2, SPG21, COMMD1, FOXRED2, SYNRG, LIG4, CDC25A, VPS45, BBS12,
NPRL2, CYB561D2, ZFAND3, ZFYVE28, CFAP99, KIN, ATP5F1C, YPEL5, RNF14, TMEM120B, ZNF451, DHDDS, GPBP1, AP3D1, NBEAL1, BMF, CRKL, TRAPPC2L, GALNS, CBX6, CLIC4, YPEL3, TMEM115, MEA1, KLHDC3,
FAM219A, DNAI1, WDTC1, SNX17, EIF2B4, RBL1, NEU1, SPAG7, UQCC4, PNPLA8, EIF2S1, ATP6V1D, POMZP3, DCAF5, SYMPK, FOXA3, SCAF1, NOLC1, PSAP, PLK3, RAD51AP1, FERRY3, ATP6V0D1, RPL18A, BMS1,
MTFR1, ESCO1, PRRC2B, MAGOH, PRPSAP1, SETDB2, CAB39L, SIAH2, MED13, SMPD1, TMEM140, WIPI1, MICOS13, HSD11B1L, WBP2, TTLL5, ERG28, TPH2, STX8, CFAP52, SUV39H2, HCFC2, GLT8D2, LSM14B, NRBF2,
TBL3, RBL2, ABCB6, PARL, ARL6IP5, CHFR, SKIC2, NELFE, RBX1, RECQL, GOLT1B, SAMTOR, CRTC2, STAT1, MLH1, EPM2AIP1, ATOSB, MRFAP1L1, PNKD, SLC35E2B, RIOK3, FUZ, SCNM1, LYSMD1, FBXO5,
TMEM208, FBXL9P, GALT, ETF1, AAMP, PBLD, HNRNPH3, TFAP4, RAD9A, RBM3, TARBP2, FBXL19, NATD1, UCHL5, RO60, GTPBP3, ANO8, RFX1, MRPL38, MOB4, CPEB4, PPP2R5B, HSPH1, RPS6KB2, VPS13C,
WDR6, ZBTB2, BTRC, SLC2A11, HMGN2, RNF11, PLAA, MLEC, IFT74, KAT2B, RPGRIP1L, FTO, ILF3, MVB12A, RPL23A, DDX41, ZFYVE1, TSLIG3A, TIMELESS, PRCC, MCM3, COQ10A, RPL27, AHCY, ZNF740,
CSAD, EIF3CL, EIF3C, CDC5L, PIK3C3, RPIA, ZMAT3, FBXO30, ZNF513, NUDT15, SGTA, H4C4, PLRG1, MAP2K1, COXFA4, PIKFYVE, MCOLN1, TNFAIP1, IFT20, SYCE2, PAFAH2, MAF, KLHDC4, MYADM, RNF166,
SFXN5, NDRG1, C1orf159, CLPB, FADS2, FADS1, GPS2, MBTPS1, GRK6, DNAJC25-GNG10, DNAJC25, XPNPEP1, SUSD6, REXO5, ERI2, TMF1, GSPT1, ODC1, KIAA0232, NME7, BLZF1, PRPF40B, NEURL4, TRIP12, FBXO36,
HACL1, BTD, ALS2, CCDC9, ANAPC10, ABCE1, NFE2L2, SLC4A2, CDK5, GGA1, CCDC90B, TMTC3, CEP290, AKAP8, TSSC4, RAB30, C6orf136, EIF3D, BANP, DAXX, POT1, SERTAD3, WDR45, SKA1, LSM5,
GFUS, TPRA1, POLR3G, MBLAC2, MDC1, GPN2, FLCN, VPS50, HEPACAM2, SPNS1, PSMD8, PSMD9, HPD, USP32, SLC35A4, APBB3, FEM1A, GGCX, SLC12A6, ZSWIM7, TTC19, TSNAXIP1, RANBP10, PICALM, NADK,
TMEM205, CCDC159, RAB5B, WDR7, ERAL1, DCAKD, CD63, STX7, SLC25A11, RNF167, HEXIM2, CCDC186, UBA52, RETSAT, WDFY1, TAF8, UBALD2, EIF4H, CDC73, ARHGEF18, NSFL1C, DNAH7, ASPSCR1, PIGX, CEP19,
LARS1, TSC2, NTHL1, CFAP298-TCP10L, CFAP298, COPZ1, PDCL, NMT1, RIC8A, BET1L, PALB2, DCTN5, SRSF2, MFSD11, NUP153, COX5A, PPAN-P2RY11, PPAN, PPIB, ARNT, PHF13, OST4, EIF1, THRAP3, NHP2,
TBC1D10B, MYL11, CCDC146, C6orf89, ZSCAN21, GLMP, MAD2L1BP, SIRT2, NFKBIB, TMEM160, GTPBP2, GOLGA7, GADD45G, NEK10, GPAM, TOM1, IST1, PPRC1, RBM15B, CTCF, AURKAIP1, HDAC6, HNRNPLL, BAZ2A, RAB4B,
SLC38A12, NAT9, SEC61B, ALG2, TAX1BP1, AKAP1, NUTF2, CTU2, ING4, H2BC4, H2AC6, CDK12, SLF2, CENPT, UNK, DPP9, TRA2B, POR, PRDM2, CLDN12, THOC6, HCFC1R1, PRRG2, NOSIP, AFF4,
CLTC, PAK1IP1, C6orf52, PHF12, SEPTIN9, TUBD1, RPS6KB1, MORN2, DHX57, KEAP1, PBXIP1, RCAN1, TMEM127, CIAO1, PTMA, CLK1, TP53INP1, DNAJC9, SETX, ARSG, LRRC47, SH2B1, ZNF672, UVRAG, SWI5,
GOLGA2, CDK11B, CSNK1G2, CAPN15, UBE2Q1, RANGAP1, TECPR2, CINP, HJURP, IQUB, USP3, ZNF2, MFN2, TUFM, CCDC83, PTBP1, SPPL2A, PPM1K, TK1, CDK4, H3-3B, TGFBR2, RBM6, SRP54, NUDCD1,
CALR3, C19orf44, WBP1L, NTAN1, METTL23, JMJD6, DAZAP1, AP5S1, MIGA1, APP, SVOP, TMEM59, ANXA4, AAK1, PTK6, TPRKB, RAB5C, PPM1A, SEC16A, C9orf163, RBBP8, PA2G4, LCMT1, MCL1, STK17A,
CAPN5, RABGEF1, SLC35E1, NAT10, DBNL, GABARAPL1, ABCA7, SPDYE14, SPDYE10, ARL15, UGGT1, PIGU, ZZEF1, CYB5D2, COMMD3-BMI1, COMMD3, LDAH, USP31, URM1, TRAPPC6B, UBQLN4, LAMTOR2, UBAC1, YAF2, DNAJC13,
PSMD3, MIA3, TMEM101, ZCCHC8, FUBP3, MARS1, ARHGAP9, CCDC150, MRPS11, MRPL46, ARL17B, ARL17A, SFXN2, ARL3, KCTD18, H4C3, ZBTB7A, GAN, PDCD2, PIGA, RER1, MORN1, KRABD2, MIER1, RMDN3,
MANBA, ABHD4, GSN, ZNF446, RBM18, MRRF, TAS1R1, NOL9, GALK1, GET4, MCPH1, IRF2BPL, H4C2, CHAC1, C18orf32, TXNDC16, GPR137C, CASTOR2, DHCR7, HAX1, FAM50A, CDIPT, TCEA2, GSK3A, ABCA5,
ACADS, RAD51, MXI1, PC, SNX24, SLC3A2, FDPS, CD82, CRK, GPD1L, TERF2, KHK, RPL19, PITX3, DDX49, COPE, PKD1, KDM4C, XPO6, STAU1, CD274, MDM2, HAGH, FAHD1, PURB,
ABTB2, PFDN4, PHB1, HMOX1, TLE4, OGA, DDX19B, KRI1, DPP3, ABHD2, DMXL1, RPS19, ACAP2, ACAD9, VCPIP1, C8orf44-SGK3, TMEM102, DCAF1, IPPK, ARF5, SPRYD4, GINM1, DUSP10, ZBTB25, ZBTB1,
PHAF1, RSPH3, DPH1, FAM76A, STRN, RBAK-RBAKDN, RBAK, CDC25B, DESI2, SQLE, PTOV1, HEATR5B, GPATCH11, MED21, POLDIP3, TRIM37, EBAG9, ARFGAP3, NAPA, PER1, ZNF235, ERCC5, E4F1, SART1, NDUFS7,
MAP3K14, CAST, AARS1, SREBF2, DHRS4L2, DHRS4, COPS7B, TOGARAM1, KLHL28, CAP1, CCDC3, METTL1, EEF1AKMT3, ZC3H10, SLC25A22, CDKN1A, DUSP28, ANKMY1, BZW1, ATP6V0A2, MRPL40, HIRA, RCCD1, SCP2, PPP6C,
GTF3C4, DDX31, ZNF133, RAB18, MZF1, KCTD7, EGR1, FAM193A, DZIP3, CIP2A, GNAI2, SMARCAL1, TXN, OPTN, WASHC5, NSMCE2, ACTN4, SP7, CCDC77, MMACHC, CCDC163, RPS29, PSMD11, ZNF444, SPATA24,
LRCH4, FBXO24, EPRS1, SLC68A1, GATAD2A, RAP2B, GABPB2, DUS3L, SPOP, CLP1, POLR2M, TUSC2, NADK2, U2AF2, USP9X, AP2B1, ZFAND1, TOLLIP, DENR, SPSB2, ATRIP, ZNRD2, GAPVD1, HTR5A, SLC9B1,
AP2M1, USP48, PDIA5, OTULIN, TRNAU1AP, SAMD4B, OXNAD1, DPH3, SDE2, ATAD3A, MBD2, UBA6, TBC1D17, AKT1S1, PPP6R1, SDAD1, GALE, TMEM230, BOLA1, SF3B2, JOSD2, FAM222B, ZNF594, BAG6, HEATR6,
DFFA, TRAPPC6A, BLOC1S3, MYO9B, HAUS8, DIABLO, INSR, SLC25A20, TBC1D23, DDX46, MRPL55, PDE6D, TRMT2A, RANBP1, ZFPL1, CDCA5, CCDC124, ZKSCAN5, TSACC, CCT3, TRMT10A, PIP4K2C, MTTP, USP36, INO80B,
MAN1B1, ADNP, DDAH2, ANKHD1-EIF4EBP3, ANKHD1, SARS1, HIRIP3, SLC7A6, EFTUD2, DNAAF19, INTS9, HMBOX1, IPO4, HECTD3, RPS16, TCP11L1, PDE8A, MSH2, H4C13, RTEL1, HMBS, NFX1, ZNF23, SLC26A6, PCNA,
HSPBP1, TRAPPC3, EXD2, SLCO4C1, SPEF1, POLD4, NUF2, EIF4A3, TMEM222, ETFDH, C4orf46, APOL2, LRR1, USP35, KCTD21, UROD, TFEB, NME1-NME2, NME1, ZNF189, MRPL50, ELOC, NUDT9, CUTA, WRNIP1,
ZNG1E, CLPTM1L, PLEKHG2, VAPA, PIK3R2, SETD1A, SLC25A25, SEC24A, L3MBTL2, PPP6R2, CREM, PEDS1-UBE2V1, PEDS1, RPL10, SMIM5, CORO7-PAM16, CORO7, OPA3, SSR3, SESN1, CEP57L1, LETM1, FAM174C, RGS9, POLR3E,
EIF2S2, NDUFV1, MAPK6, LRWD1, ALKBH4, PSMB6, ZFYVE19, DNAJC17, PHRF1, RIMOC1, CCDC30, SELENOW, DMWD, NABP1, NPAS4, TP53RK, RRP36, VPS26C, ZNF3, LAMTOR3, TMUB2, CCNT1, STX4, LONP1, JUND,
CATSPERD, CLTB, PPME1, C2CD3, IL32, HSPE1-MOB4, HSPE1, HSPD1, XRN2, GID4, ATPAF2, ABLIM2, NOC4L, DDX51, KAT7, SYF2, ABCF1, SYNGR4, SSNA1, ANAPC2, PRPF18, PPP1R11, EMC3, PDXP, MGST3,
RABAC1, LUC7L2, HMGB1, COX7C, TPMT, KDM1B, PSMD2, TOPBP1, TF, MED14, LMNA, SNUPN, RPL8, GRWD1, TENT5A, CACUL1, ISCA1, TFF3, NAIF1, ATP6V1G1, GGNBP2, HEATR3, MARCHF5, CPEB3, GTF2H3,
EIF2B1, HHIPL1, NOP14, RPUSD4, SIRAL1, NDUFA9, AKAP3, SUGP1, MAU2, MAN2C1, PCBP2, NOP9, DHRS1, NUMA1, LRTOMT, ST3GAL2, WHR1, DXO, SHPK, CTNS, TUBA1B, CC2D1B, COQ9, CIAPIN1, VWA5A,
FDXR, TMEM50A, CHORDC1, H4C8, ATP5F1D, TGIF1, SLC25A16, ABCB10, ELP6, CYBC1, ZNG1C, SH2D6, RAB43, MRPS23, TRAF7, MED15, YEATS2, ARHGAP45, SNAPC5, RPS6KC1, MINDY1, UTP25, MTREX, DHX29, SARS2,
MRPS12, PJA1, ZNF721, PIGG, STX11, ERLIN2, SFI1, USF2, SUFU, CARM1, RRP1B, HSF2BP, MAPK8IP3, ZC3H3, SLC1A5, GPANK1, CSNK2B, NDE1, MARF1, RMND1, DCPH1, TMEM87A, GANC, IPO13, SMG5
